Organism: Rattus norvegicus
Source: Alliance of Genome Resources disease annotations
Evidence codes: IEA electronic annotation

Associated genes (1):
- Edaradd (EDAR associated via death domain): implicated via orthology, IEA based on EDARADD (Hsa)

Disease: ectodermal dysplasia 11B
A hypohidrotic ectodermal dysplasia that has material basis in homozygous or compound heterozygous mutation in the EDARADD gene on chromosome 1q42-q43.
Identifier: DOID:0111654
Synonyms: ECTD11B; ectodermal dysplasia 11B, hypohidrotic/hair/tooth type, autosomal recessive
Parent terms: is a autosomal recessive disease; is a hypohidrotic ectodermal dysplasia
